Adenoma
Homo sapiens, miEAA, miRWalk Diseases mature

microRNAs (14):
- hsa-miR-346
- hsa-miR-144-3p
- hsa-miR-181b-5p
- hsa-miR-137-3p
- hsa-miR-181a-5p
- hsa-miR-21-5p
- hsa-miR-107
- hsa-miR-192-5p
- hsa-miR-135b-5p
- hsa-miR-375-3p
- hsa-miR-197-3p
- hsa-miR-17-5p
- hsa-miR-424-5p
- hsa-miR-135a-5p
